microRNA set: dihydroceramidase activity (GO:0071633)
Species: Homo sapiens
Database: miEAA, GO Annotations indirect mature

microRNAs (95):
hsa-let-7a-5p hsa-let-7b-5p hsa-let-7c-5p hsa-let-7d-5p hsa-let-7e-5p hsa-let-7f-5p hsa-let-7g-5p hsa-let-7i-5p hsa-miR-106a-5p hsa-miR-106b-5p hsa-miR-122-5p hsa-miR-1244 hsa-miR-1250-3p hsa-miR-1271-5p hsa-miR-1277-5p hsa-miR-1301-3p hsa-miR-130b-5p hsa-miR-140-3p hsa-miR-142-5p hsa-miR-145-3p hsa-miR-153-5p hsa-miR-17-5p hsa-miR-182-5p hsa-miR-186-5p hsa-miR-190a-3p
hsa-miR-196a-5p hsa-miR-196b-5p hsa-miR-199a-3p hsa-miR-199b-3p hsa-miR-20a-5p hsa-miR-20b-5p hsa-miR-215-3p hsa-miR-222-5p hsa-miR-2681-5p hsa-miR-27a-3p hsa-miR-27a-5p hsa-miR-27b-3p hsa-miR-30b-5p hsa-miR-3120-5p hsa-miR-3129-5p hsa-miR-3133 hsa-miR-3163 hsa-miR-329-5p hsa-miR-335-3p hsa-miR-340-5p hsa-miR-3613-3p hsa-miR-3680-3p hsa-miR-410-3p hsa-miR-4257 hsa-miR-4280
hsa-miR-4458 hsa-miR-4464 hsa-miR-4500 hsa-miR-450b-5p hsa-miR-4512 hsa-miR-4660 hsa-miR-4668-5p hsa-miR-4700-3p hsa-miR-4724-3p hsa-miR-4748 hsa-miR-4768-5p hsa-miR-498-5p hsa-miR-5007-5p hsa-miR-5011-5p hsa-miR-504-3p hsa-miR-5047 hsa-miR-505-3p hsa-miR-507 hsa-miR-513b-3p hsa-miR-519d-3p hsa-miR-526b-3p hsa-miR-541-5p hsa-miR-548v hsa-miR-557 hsa-miR-5590-3p
hsa-miR-5692a hsa-miR-5696 hsa-miR-579-3p hsa-miR-580-3p hsa-miR-6507-5p hsa-miR-6516-5p hsa-miR-664b-3p hsa-miR-6753-3p hsa-miR-6773-3p hsa-miR-6777-3p hsa-miR-6782-3p hsa-miR-6833-3p hsa-miR-6888-3p hsa-miR-7107-3p hsa-miR-7150 hsa-miR-7156-3p hsa-miR-93-5p hsa-miR-936 hsa-miR-96-5p hsa-miR-98-5p
